Organism: Mus musculus
Source: TFLink, small-scale evidence

Targets (12):
- Cyp11a1 (cytochrome P450, family 11, subfamily a, polypeptide 1): inferred by curator [TRRUST]; PMID 29087512, 9751505
- Cyp19a1 (cytochrome P450, family 19, subfamily a, polypeptide 1): inferred by curator [TRRUST]; PMID 11427738, 29087512
- Esrrg (estrogen-related receptor gamma): inferred by curator [TRRUST]; PMID 16314306, 29087512
- Hnf4a (hepatic nuclear factor 4, alpha): inferred by curator [TRRUST]; PMID 19651776, 29087512
- Insl3 (insulin-like 3): inferred by curator [TRRUST]; PMID 29087512, 11861512
- Nr5a1 (nuclear receptor subfamily 5, group A, member 1): inferred by curator [TRRUST]; PMID 10318795, 29087512
- Pou5f1 (POU domain, class 5, transcription factor 1): inferred by curator [TRRUST]; PMID 19528230, 29087512, 20943815
- Pparg (peroxisome proliferator activated receptor gamma): inferred by curator [TRRUST]; PMID 29087512, 18381063
- Rgl2 (ral guanine nucleotide dissociation stimulator-like 2): inferred by curator [TRRUST]; PMID 29087512, 11861512
- Sf1 (splicing factor 1): inferred by curator [TRRUST]; PMID 23889939, 29087512, 11384875
- Srebf1 (sterol regulatory element binding transcription factor 1): inferred by curator [TRRUST]; PMID 11713202, 20080977, 29087512
- Star (steroidogenic acute regulatory protein): inferred by curator [TRRUST]; PMID 19822634, 29087512, 9751505

Transcription factor: Nr0b1 (nuclear receptor subfamily 0, group B, member 1)
